Streptomyces hygroscopicus subsp. limoneus: curated Gene Ontology annotations
Source: UniProt-GOA
Evidence codes: IDA direct assay; TAS traceable author statement

dioxygenase activity (molecular function, GO:0051213)
- vldW (Validamycin A dioxygenase): enables, IDA PMID:22961651

iron ion binding (molecular function, GO:0005506)
- vldW: enables, TAS PMID:22961651
